Organism: Homo sapiens
Source: Harmonizome dataset DisGeNET Gene-Disease Associations
Set type: disease
Association: gene-disease associations curated from genetic association studies
Measurement: genetic association by data aggregation from genome-wide association and other genetic association studies

Genes (181):
ABCB6, ACTB, ADAM10, ADARB1, ADCY1, ADCYAP1, AFF2, AKT1, ALPI, ALPP, ANG, ANXA1, APOA1, APP, APRT, ARHGEF9, ARSD, ATXN3, AVP, BCR, BDNF, BLTP1, BMPR2, BRCA2, BRD4,
C9orf72, CAPRIN1, CAT, CD44, CD47, CFP, CHD7, CHMP4A, CLSTN1, CPEB1, CRHR1, CTCF, CYFIP1, CYFIP2, DGKK, DICER1, DLD, DLG3, DLG4, DSCAM, DSTN, EIF4E, ELAVL2, F9, FBN1,
FMR1, FOSL1, FXN, FXR1, FXR2, G6PD, GABPA, GABRD, GRIA2, GRIK1, GRIN2A, GRM1, GRM5, GRN, GSK3B, GSN, HDAC6, HSPG2, HTR2A, HTT, IAPP, ICAM5, IDS, IGF1, IGF2,
IGFALS, IL6, INPP5K, IRF6, KCNH1, KCNQ2, KCNT1, LGALS4, LIMK1, LMNA, MAGT1, MAK16, MAOA, MAPK3, MAS1, MBD5, MDM2, MECP2, MED12, MED18, MEF2A, MFAP1, MLH1, MMP9, MSH2,
NBEA, NCS1, NF1, NFE2L1, NFE2L2, NHS, NNAT, NOS1, NR1H4, NRF1, NRG1, NRXN1, NTRK2, NUFIP2, NUP98, PAK1, PAX3, PCSK9, PDE2A, PDE4D, PDLIM5, PGD, PIK3CA, PIK3CB, PIK3CD,
PIK3CG, PKP4, PLCG1, PNO1, PPP1R12A, PPP2R5E, PTBP1, PTEN, PTPN5, PVALB, RABEP2, RAC1, RAI1, RANGAP1, RBMS3, RCAN1, REST, RGS4, RIC8A, RPS6KB1, SCN2A, SDC2, SHANK1, SHBG, SHC2,
SIRT1, SKI, SLC12A2, SLC1A2, SLC36A1, SLC6A4, SLC6A8, SMS, SNRPN, SOD1, SPARC, SRRM2, SRY, ST14, ST8SIA4, STATH, STXBP1, SYN1, TARDBP, TDRD3, TOP3B, TWIST1, TWNK, UBE3A, USF1,
USF2, VEGFA, VIP, WASF1, WNT7A, YTHDF2

Gene set: Fragile X Syndrome
A neurodegenerative disease that is characterized by moderate to severe mental retardation, macroorchidism, and distinct facial features, including long face, large ears, and prominent jaw, and has_material_basis_in a loss of FMR1 function. (Human Disease Ontology, DOID_14261)
Link: https://www.disgenet.org/browser/0/1/0/C0016667
